microRNA set: inorganic cation transmembrane transporter activity
Species: Mus musculus
Database: miEAA, miRPathDB GO Molecular function mature

microRNAs (10):
- mmu-miR-151-5p
- mmu-miR-1983
- mmu-miR-1b-3p
- mmu-miR-3097-5p
- mmu-miR-323-3p
- mmu-miR-3470b
- mmu-miR-412-3p
- mmu-miR-471-3p
- mmu-miR-488-3p
- mmu-miR-669g
